Organism: Homo sapiens
Source: Probes & Drugs

Targets (7):
- FTL (ferritin light chain): biochemical pActivity 4.4
- CYP2C19 (cytochrome P450 family 2 subfamily C member 19): biochemical pActivity 5.35
- CYP3A4 (cytochrome P450 family 3 subfamily A member 4): biochemical pActivity 4.85
- GAA (alpha glucosidase): biochemical pActivity 4.3
- BLM (BLM RecQ like helicase): cellular pActivity 6.7
- MAPT (microtubule associated protein tau): biochemical pActivity 4.6
- RORC (RAR related orphan receptor C): biochemical pActivity 5.1

Compound: ML302 Analog
